Disease: developmental and epileptic encephalopathy 45
Species: Drosophila melanogaster
Database: Alliance of Genome Resources disease annotations
Description: A developmental and epileptic encephalopathy characterized by onset in the first year of life of seizures, global developmental delay, severely impaired intellectual development, hypotonia, and other persistent neurologic deficits that has material basis in heterozygous mutation in the GABRB1 gene on chromosome 4p13.
Identifier: DOID:0080428
Synonyms: DEE45; early infantile epileptic encephalopathy 45; EIEE45
Parent terms: is a early infantile epileptic encephalopathy; is a autosomal dominant disease; is a developmental and epileptic encephalopathy
Evidence codes: IEA electronic annotation

Associated genes (1):
- Lcch3 (Ligand-gated chloride channel homolog 3): implicated via orthology, IEA based on GABRB1 (Hsa)
